GO0045202 synapse
Mus musculus, miEAA, miRWalk GO mature

microRNAs (41):
mmu-let-7b-5p, mmu-miR-124-3p, mmu-mir-132, mmu-miR-132-3p, mmu-miR-136-5p, mmu-miR-148a-3p, mmu-miR-148b-3p, mmu-miR-149-5p, mmu-miR-152-3p, mmu-miR-155-5p, mmu-miR-15a-5p, mmu-miR-16-5p, mmu-miR-17-5p, mmu-miR-181a-5p, mmu-miR-190a-5p, mmu-miR-19b-3p, mmu-miR-200a-3p, mmu-miR-205-5p, mmu-miR-206-3p, mmu-miR-212-3p, mmu-miR-21a-5p, mmu-miR-223-3p, mmu-miR-24-3p, mmu-miR-26a-5p, mmu-miR-297a-5p,
mmu-miR-301a-3p, mmu-miR-301b-3p, mmu-miR-30a-3p, mmu-miR-30e-5p, mmu-miR-324-3p, mmu-miR-340-5p, mmu-miR-34b-5p, mmu-miR-362-5p, mmu-miR-425-5p, mmu-miR-451a, mmu-miR-503-5p, mmu-miR-541-5p, mmu-miR-758-3p, mmu-miR-7b-5p, mmu-miR-9-5p, mmu-miR-96-5p
